# phosphatidylinositol 3-kinase regulator activity (GO:0035014)

Organism: Danio rerio
Source: FishEnrichr library GO Molecular Function 2018
Set type: genes annotated to a Gene Ontology molecular function

Genes (18):
si:ch211-25d12, socs2, socs7, pik3r6b, socs1a, pik3r5, wdr91, wdr81, pik3r3b, socs3a, cishb, pik3r2, socs6a, socs6b, pik3r1, pik3r3a, socs4, cisha
